Organism: Homo sapiens
Source: miEAA, GO Annotations indirect mature

microRNAs (2):
hsa-miR-192-5p, hsa-miR-222-3p

microRNA set: menaquinone biosynthetic process (GO:0009234)
